# oxidoreductase activity, acting on the CH-NH2 group of donors

Organism: Canis lupus familiaris
Source: Gene Ontology annotations
Aspect: molecular function
Evidence codes: IEA electronic annotation

Catalysis of an oxidation-reduction (redox) reaction in which a CH-NH2 group acts as a hydrogen or electron donor and reduces a hydrogen or electron acceptor.

Genes annotated directly (1):
- PNPO (pyridoxamine 5'-phosphate oxidase): enables, IEA

Further genes annotated to more specific terms (23):
- A0A8I3MTP2
- A0A8I3N2E3
- A0A8I3P3N0
- A0A8I3Q2X4
- A0A8I3S3Y7
- AOC2 (amine oxidase copper containing 2)
- AOC3 (amine oxidase copper containing 3)
- ASPDH (aspartate dehydrogenase domain containing)
- CD163 (CD163 molecule)
- DAO (D-amino acid oxidase)
- DDO (D-aspartate oxidase)
- GLDC (glycine decarboxylase)
- GLUD1 (glutamate dehydrogenase 1)
- IL4I1 (interleukin 4 induced 1)
- LOC482436 (L-amino-acid oxidase-like)
- LOX (lysyl oxidase)
- LOXL1 (lysyl oxidase like 1)
- LOXL2 (lysyl oxidase like 2)
- LOXL3 (lysyl oxidase like 3)
- LOXL4 (lysyl oxidase like 4)
- MAOA (monoamine oxidase A)
- MAOB (monoamine oxidase B)
- RNLS (renalase, FAD dependent amine oxidase)

Identifier: GO:0016638
Parent terms: is a oxidoreductase activity
Child terms with annotated genes: D-amino-acid dehydrogenase activity (1); oxidoreductase activity, acting on the CH-NH2 group of donors, NAD or NADP as acceptor (4); oxidoreductase activity, acting on the CH-NH2 group of donors, oxygen as acceptor (19); oxidoreductase activity, acting on the CH-NH2 group of donors, disulfide as acceptor (1)
